Organism: Caenorhabditis elegans
Source: WormEnrichr library GO Molecular Function 2018
Set type: genes annotated to a Gene Ontology molecular function

Genes (18):
- arrd-17 (Arrestin domain-containing protein 17)
- B0464.9 (putative protein phosphatase methylesterase 1)
- bar-1 (Beta-catenin/armadillo-related protein 1)
- C07H6.2 (E3 ubiquitin-protein ligase PPP1R11)
- emb-30 (Abnormal embryogenesis protein 30)
- hmp-2 (Armadillo/beta-catenin-like repeat protein;Beta-catenin-like protein hmp-2)
- hsp-90 (Heat shock protein 90)
- lab-1 (Long arms of the bivalent protein 1)
- lem-4 (Ankyrin repeat and LEM domain-containing protein 2 homolog)
- pmk-3 (Mitogen-activated protein kinase pmk-3;mitogen-activated protein kinase)
- ppfr-4 (Serine/threonine-protein phosphatase 4 regulatory subunit ppfr-4)
- rcan-1 (Calcipressin-like protein)
- rpm-1 (E3 ubiquitin-protein ligase rpm-1)
- rsa-1 (Serine/threonine-protein phosphatase 2A regulatory subunit rsa-1)
- saps-1 (Serine/threonine-protein phosphatase 6 regulatory subunit)
- smg-2 (Regulator of nonsense transcripts 1)
- smg-5 (PIN domain-containing protein)
- ZK945.8 (PPP1R11/YPI1 family protein)

Set: protein phosphatase binding (GO:0019903)
